# PMC8805254-12916 2022 2245 MOESM2 ESM.docx-0-CHEK1 CHEK1

Organism: Homo sapiens
Source: Enrichr library Rummagene kinases
Set type: gene sets mined from supplementary tables of open-access papers
Resource: https://rummagene.com/

Genes (17):
- CYP2C18 (cytochrome P450 family 2 subfamily C member 18)
- CHEK2 (checkpoint kinase 2)
- CYP2D7 (cytochrome P450 family 2 subfamily D member 7 (gene/pseudogene))
- EMSY (EMSY transcriptional repressor, BRCA2 interacting)
- EPHB1 (EPH receptor B1)
- DDR2 (discoidin domain receptor tyrosine kinase 2)
- EP300 (EP300 lysine acetyltransferase)
- CYP2C9 (cytochrome P450 family 2 subfamily C member 9)
- ERBB2 (erb-b2 receptor tyrosine kinase 2)
- DPYD (dihydropyrimidine dehydrogenase)
- CYP2C19 (cytochrome P450 family 2 subfamily C member 19)
- CREBBP (CREB binding lysine acetyltransferase)
- CRKL (CRK like proto-oncogene, adaptor protein)
- ERBB3 (erb-b2 receptor tyrosine kinase 3)
- EGFR (epidermal growth factor receptor)
- CTNNB1 (catenin beta 1)
- CYP2D6 (cytochrome P450 family 2 subfamily D member 6 (gene/pseudogene))

Study: PMC8805254
